Disease: fascioliasis
Species: Caenorhabditis elegans
Database: Alliance of Genome Resources disease annotations
Description: A parasitic helminthiasis infectious disease that involves parasitic infection of the bile ducts of the liver by Fasciola hepatica or Fasciola gigantica. During the acute phase, manifestations include abdominal pain, hepatomegaly, fever, vomiting, diarrhea, urticaria and eosinophilia. Occasionally, infection occurs in intestinal wall, lungs, subcutaneous tissue, and pharyngeal mucosa.
Identifier: DOID:885
Synonyms: Fasciola hepatica infection; infection by Fasciola; liver flukes; sheep liver fluke infection
Parent terms: is a bile duct disease; is a fasciolopsiasis; is a Parasitic Liver Diseases
Evidence codes: IEA electronic annotation

Associated genes (11):
- cpr-1 (Gut-specific cysteine proteinase): marker via orthology, IEA based on Ctsb (Rno)
- cpr-2 (Peptidase C1A papain C-terminal domain-containing protein): marker via orthology, IEA based on Ctsb (Rno)
- cpr-3 (Cathepsin B-like cysteine proteinase 3): marker via orthology, IEA based on Ctsb (Rno)
- cpr-4 (Cathepsin B-like cysteine proteinase 4): marker via orthology, IEA based on Ctsb (Rno)
- cpr-5 (Cathepsin B-like cysteine proteinase 5): marker via orthology, IEA based on Ctsb (Rno)
- cpr-6 (Cathepsin B-like cysteine proteinase 6): marker via orthology, IEA based on Ctsb (Rno)
- cpr-8 (Peptidase C1A papain C-terminal domain-containing protein): marker via orthology, IEA based on Ctsb (Rno)
- cpr-9 (Peptidase C1A papain C-terminal domain-containing protein): marker via orthology, IEA based on Ctsb (Rno)
- F32H5.1 (Peptidase C1A papain C-terminal domain-containing protein): marker via orthology, IEA based on Ctsb (Rno)
- gdh-1 (Glutamate dehydrogenase): marker via orthology, IEA based on Glud1 (Rno)
- W07B8.4 (Peptidase C1A papain C-terminal domain-containing protein): marker via orthology, IEA based on Ctsb (Rno)
